# TCF7 (transcription factor 7)

Organism: Homo sapiens
Source: ChEA3 tissue library, heart
Content: genes co-expressed with the factor in samples of this tissue

Co-expressed genes (300):
MIR9-1HG, HPDL, CDCA8, GNG4, RNASEH2A, SP5, CDYL, MYBL2, ZIC2, PKMYT1, CHAF1B, CORO2A, KDM2B, CDCA4, TTLL4, HJURP, SKA3, LHX1, MIS18A, MYO19, SHMT1, CDC20, GINS2, AUNIP, UBE2C,
PAICS, KIF5C, KLC3, RAB25, GDAP1L1, LIMD2, NTS, HMX1, NKAIN1, CDCA5, ESPL1, SHISAL2B, EVX1, CCNB1, TNS4, INAVA, TMPRSS11E, INA, TBX6, RAB38, FBL, NOTUM, GAL, PSRC1, MIXL1,
TUBB2B, ZNF695, ORAI1, WFDC2, CCNB2, KIF21B, CDC25C, SACK1D, NCAPH, SYT5, SLC25A13, SALL3, HIC2, DLL3, TAGLN3, TESMIN, PLK1, HMGB3, NET1, RAD51, KRT16P3, POLR1G, KRT16P1, GPR143, EPHX3,
CER1, RAD54L, TBXT, UBE2S, UMPS, FOXM1, GTSE1, ITPRIPL1, PIMREG, RRM2, SMIM24, NUP85, MSI1, POLA2, SRSF7, PHLPP1, WNT3A, TRIP13, SEMA6A, FIRRM, PAK1, RMI2, ZWINT, KIF4A, GSC,
BCL2L12, APLNR, GINS1, NODAL, B3GAT1, CEP72, RUVBL1, CDC25A, GAPDHP44, CTD-2311M21.2, FANCD2, EXOSC3, HMGA1, FANCA, RAN, CHGA, NELFA, ALDH7A1, ORC1, MND1, NLE1, ZNF423, ISG20L2, LSR, SERINC5,
MSGN1, ZFP42, TIMELESS, TCF3, CDC6, CA2, CHEK1, FKBP1B, KCNQ2, JPT2, DKK4, SBK1, EOMES, SMARCD1, SH2D3A, LMNB1, PCDH11X, GAPDHP46, NUDT10, PRR11, FAM222B, UGT3A2, CELF1, RFWD3, CENPH,
NUDT15, PRPF38A, CNTFR, CKS1B, DTYMK, KCNF1, MED28, CDCA3, SNRPD1, MCM10, CNOT9, CLDN6, KLK6, PHF21B, GAPDHP63, RCE1, CYP26A1, TTC9, SAE1, ARHGAP40, KDF1, FGF17, HAP1, GLIPR1L1, NAT10,
CCNA2, DEPDC1B, FLVCR1, RNFT2, SEPHS1, CLDN7, EPHA1, CLDN3, FZD10, CLN6, PYDC1, ZSCAN25, HMGA2, SET, GEMIN4, HUNK, ZMYND8, MCM7, ST8SIA3, ZNF195, CENPU, SNX5, GMPS, DDX11, NUDT1,
SINHCAF, SMARCA4, EMX1, STIL, CENPP, CDX4, HTT, POC1A, SERPINB9, EPCAM, RFC5, CYB5R2, ESRP1, CPSF4, SPRY4, AURKA, TEDC2, MCM6, SPAG5, GAPDHP37, RP11-44N17.1, ABRACL, POLR2D, CAPG, ZNF207,
COPS7B, ZNF496, JPT1, SF3A3, RTBDN, POLE, LOC102724560, KIF2C, ETV4, FGF4, MREG, LMNB2, TGIF1, STX3, LPO, VANGL2, MOB3B, DLGAP5, ATP8B3, POU2F3, ELOVL6, SNRPA, LZTS1, APOBEC3D, YARS2,
ZNF165, H2AZ1, SPINT1, TIPIN, RFC3, PATZ1, IGLON5, SLC5A6, PDE6G, SRSF2, SLC2A3, INCENP, EZH2, MAP3K9, SKA1, CENPV, BUB1B, FBXO5, MASTL, CRMP1, SLC32A1, CERS1, RND2, CDCA7, MAST1,
NUP50, ZNF93, SSC4D, GNAL, LPAR2, CSE1L, GRM4, NLGN4X, ARHGAP19, ZNF48, KPNA2, CDK4, LONRF1, FSCN1, RIMS2, DDX55, DENND1C, SACK1H, CIT, HASPIN, MESP2, NPM1, BCAS4, FOXH1, CHEK2
